# positive regulation of transcription elongation by RNA polymerase II

Organism: Caenorhabditis elegans
Source: Gene Ontology annotations
Aspect: biological process
Evidence codes: IBA biological aspect of ancestor; IEA electronic annotation; NAS non-traceable author statement

Any process that activates or increases the frequency, rate or extent of transcription elongation, the extension of an RNA molecule after transcription initiation and promoter clearance by the addition of ribonucleotides, catalyzed by RNA polymerase II.

Genes annotated directly (12):
- ccf-1 (CCR4-NOT transcription complex subunit 7): involved in, NAS PMID:23843623
- ccnk-1 (Cyclin-like domain-containing protein): involved in, NAS PMID:23903194
- cdc-73 (Cell division cycle protein 73): involved in, IBA
- cdk-12 (Cyclin-dependent kinase 12): involved in, NAS PMID:23903194; IBA
- ell-1 (OCEL domain-containing protein): involved in, IBA
- gtf-2F1 (Transcription initiation factor IIF subunit alpha): involved in, IEA
- let-711 (CCR4-NOT transcription complex subunit let-711): involved in, NAS PMID:23843623
- ntl-11 (CCR4-NOT transcription complex subunit 11;uncharacterized protein): involved in, NAS PMID:23843623
- ntl-2.1 (NOT2/NOT3/NOT5 C-terminal domain-containing protein): involved in, NAS PMID:23843623
- ntl-3 (NOT2/NOT3/NOT5 C-terminal domain-containing protein;Not3 domain-containing protein): involved in, NAS PMID:23843623
- ntl-4 (CCR4-NOT transcription complex subunit 4): involved in, NAS PMID:23843623
- ntl-9 (CCR4-NOT transcription complex subunit 9): involved in, NAS PMID:23843623

Complexes and other annotated entities (2):
- Ccr4-Not complex: involved in, NAS PMID:23843623
- Cyclin K-CDK12 complex: involved in, NAS PMID:23903194

Identifier: GO:0032968
Synonyms: positive regulation of RNA elongation from RNA polymerase II promoter; positive regulation of transcription elongation from RNA polymerase II promoter
Parent terms: is a positive regulation of DNA-templated transcription, elongation; is a regulation of transcription elongation by RNA polymerase II; is a positive regulation of transcription by RNA polymerase II
Regulates: positively regulates transcription elongation by RNA polymerase II
